MP:0000367 abnormal coat/ hair morphology
Mus musculus, Enrichr library MGI Mammalian Phenotype 2017

Set type: genes associated with a phenotype

Genes (50):
- Ctnnb1 (catenin beta 1)
- Vdr (vitamin D (1,25-dihydroxyvitamin D3) receptor)
- Cyp7b1 (cytochrome P450, family 7, subfamily b, polypeptide 1)
- Fgf5 (fibroblast growth factor 5)
- Recql4 (RecQ protein-like 4)
- Itpr3 (inositol 1,4,5-triphosphate receptor 3)
- Atp7a (ATPase, copper transporting, alpha polypeptide)
- Eda (ectodysplasin-A)
- Trpv3 (transient receptor potential cation channel, subfamily V, member 3)
- Rassf8 (Ras association (RalGDS/AF-6) domain family (N-terminal) member 8)
- Cst6 (cystatin E/M)
- Foxj3 (forkhead box J3)
- Acvr1b (activin A receptor, type 1B)
- Dnm1l (dynamin 1-like)
- Ercc2 (excision repair cross-complementing rodent repair deficiency, complementation group 2)
- Elovl3 (ELOVL fatty acid elongase 3)
- Mlana (melan-A)
- Itsn2 (intersectin 2)
- Brd7 (bromodomain containing 7)
- Acer1 (alkaline ceramidase 1)
- Ids (iduronate 2-sulfatase)
- CTSV
- C8ORF44-SGK3
- Foxn1 (forkhead box N1)
- Edar (ectodysplasin-A receptor)
- Mir205 (microRNA 205)
- Adam17 (a disintegrin and metallopeptidase domain 17)
- Nsdhl (NAD(P) dependent steroid dehydrogenase-like)
- Il33 (interleukin 33)
- Traf6 (TNF receptor-associated factor 6)
- Cux1 (cut-like homeobox 1)
- Dact2 (dishevelled-binding antagonist of beta-catenin 2)
- Krtap17-1 (keratin associated protein 17-1)
- Prlr (prolactin receptor)
- Liph (lipase H)
- Trp53 (transformation related protein 53)
- Rad18 (RAD18 E3 ubiquitin protein ligase)
- Mturn (maturin, neural progenitor differentiation regulator homolog (Xenopus))
- Ahr (aryl-hydrocarbon receptor)
- Afap1l2 (actin filament associated protein 1-like 2)
- Edaradd (EDAR associated via death domain)
- Dgat1 (diacylglycerol O-acyltransferase 1)
- Padi3 (peptidyl arginine deiminase, type III)
- Dbi (diazepam binding inhibitor)
- Lbr (lamin B receptor)
- Mysm1 (myb-like, SWIRM and MPN domains 1)
- Kdm5c (lysine demethylase 5C)
- Asl (argininosuccinate lyase)
- Fam107b (family with sequence similarity 107, member B)
- Rhbdl1 (rhomboid like 1)
